# prospore septin ring

Organism: Schizosaccharomyces pombe
Source: Gene Ontology annotations
Aspect: cellular component
Evidence codes: IDA direct assay

A tight ring-shaped structure that forms in the division plane at the site of cytokinesis in a prospore; composed of septins as well as septin-associated proteins.

Genes annotated directly (4):
- spn7 (meiotic septin Spn7): is active in, IDA PMID:20123972
- spn5 (meiotic septin Spn5): is active in, IDA PMID:20123972
- spn2 (septin spn2): is active in, IDA PMID:20123972
- spn6 (septin Spn6): is active in, IDA PMID:20123972

Identifier: GO:0032169
Parent terms: is a septin ring; is a cleavage apparatus septin structure; part of ascospore-type prospore
